Relations of Homo sapiens ABR in MSigDB transcription factor motif sets, through Pathway Commons

ABR has its expression controlled by ATF2; ATF3; CREB1; EBF2; ESRRA; ETS2; HNF1A; HNF4A; LEF1; MYOD1; PAX4; REPIN1; RXRA; SP1; SREBF1; SRF; TBP; TCF3; TFAP4; ZBTB18; ZIC2.